Organism: Homo sapiens
Source: Comparative Toxicogenomics Database

Therapeutic target genes (1):
- ALB (albumin): PMID 4126124

Marker or mechanism genes (27):
- AMPD1 (adenosine monophosphate deaminase 1): PMID 11102975, 18380285
- ARG1 (arginase 1): PMID 21239484
- CPT2 (carnitine palmitoyltransferase 2): PMID 18380285
- CRPPA (CDP-L-ribitol pyrophosphorylase A): PMID 22522421
- CSF3 (colony stimulating factor 3): PMID 7543699
- CTSB (cathepsin B): PMID 7099197
- EIF2AK4 (eukaryotic translation initiation factor 2 alpha kinase 4): PMID 21239484
- FABP3 (fatty acid binding protein 3): PMID 18308699
- GFPT1 (glutamine--fructose-6-phosphate transaminase 1): PMID 29905857
- HINT1 (histidine triad nucleotide binding protein 1): PMID 22961002
- HMGCR (3-hydroxy-3-methylglutaryl-CoA reductase): PMID 23953224
- HTR3B (5-hydroxytryptamine receptor 3B): PMID 17600820
- HTR7 (5-hydroxytryptamine receptor 7): PMID 17600820
- IL1B (interleukin 1 beta): PMID 9184656
- INS (insulin): PMID 496411
- MAOA (monoamine oxidase A): PMID 15946989
- MEGF10 (multiple EGF like domains 10): PMID 22101682
- MICU1 (mitochondrial calcium uptake 1): PMID 24336167
- NR4A2 (nuclear receptor subfamily 4 group A member 2): PMID 12031626
- PPARA (peroxisome proliferator activated receptor alpha): PMID 19683050
- PYGM (glycogen phosphorylase, muscle associated): PMID 18380285
- RAPSN (receptor associated protein of the synapse): PMID 9668287
- SLCO1B1 (solute carrier organic anion transporter family member 1B1): PMID 15681900, 18650507, 19238167, 19833260, 21243006
- SMAD4 (SMAD family member 4): PMID 22158539
- TGFB1 (transforming growth factor beta 1): PMID 21152098
- TNNI2 (troponin I2, fast skeletal type): PMID 19628585
- TTN (titin): PMID 15802564

Disease: Muscular Diseases
Identifier: MESH:D009135
